Organism: Homo sapiens
Source: Harmonizome
Statements describing functions of genes distilled from biomedical publications

KAT5, UHRF1 (interplayed)
APPL1, ZBTB20 (subiculum; The zone of transition between the parahippocampal gyrus and Ammon's horn of the hippocampus. (BRENDA Tissue and Enzyme Source Ontology, BTO_0003087))
MMP9, PLAU, PLAUR, VEGFA (bdim)
MOB1A, MOB4, STK3, STK38 (mob1)
CD14, NFKB1, TLR1, TLR2, TLR6 (apla)
HLA-A, HLA-B, HLA-C, HLA-DRB1 (dkms)
NR5A1, RAD54L2 (ad4bpsf1binding)
CDH5, CX3CL1, SELPLG (transmigrate)
DNM1, GZMB, RNASE3, SRGN (degranulate)
ACKR3, CXCL12 (sdf1binding)
ATP2C1, EDN1, MAPRE1, NUMA1, PRC1, PRG4 (friction)
AGBL1, TCF4 (fcdassociated)
ACVRL1, BMPR2, RASA1, VEGFA (avms)
KMT2C, KMT2D, NCOA6, PGR (ascom)
GJB2, MYO7A (dfnb2)
BRD2, BRD4 (ring3brd2)
FES, FNBP1, PACSIN1, SNX9 (fbar)
KCNK3, NOX4 (fbd)
IL6, JAG1, NOTCH3 (mcf7derived)
AKAP12, APOBEC3C, NONO (brb)
RUNX1, RUNX2, RUNX3, SPI1 (runxdependent)
AQP4, DMD, DTNA, KCNE1, KCNJ10, SNTA1 (norm)
EGFR, HSP90AA2P, PRKCD, SRC, TLR4 (pkcdeltacsrc)
CD300LF, TNFSF13B (itimmediated)
MPG, RAPSN, TPO, VWF (inst)
CDH3, MUC1, NEWENTRY, PAX8, PDPN (squamoid)
GNB2, MFN1, NFKB1 (gbeta2)
XKR3, XKRX (xtes)
ATF4, CTAG2, DDIT3, ELK1, HSPA1A, HSPA5 (orf2)
CERT1, CSNK1G2 (serinerepeat)

Collection: GeneRIF Biological Term Annotations
